Organism: Rattus norvegicus
Source: Gene Ontology annotations
Aspect: biological process
Evidence codes: IEA electronic annotation; IMP mutant phenotype; ISO sequence orthology; ISS sequence or structural similarity

Genes annotated directly (8):
- Camk1 (calcium/calmodulin-dependent protein kinase I): involved in, ISO
- Setd3 (SET domain containing 3, actin N3(tau)-histidine methyltransferase): acts upstream of or within, ISO
- Tarbp2 (Tarbp2 subunit of RISC loading complex): acts upstream of or within, ISO
- Myod1 (myogenic differentiation 1): involved in, ISS; ISO
- Rbm4 (RNA binding motif protein 4): involved in, IEA; ISO
- Maml1 (mastermind-like transcriptional coactivator 1): involved in, IEA; ISO
- Mdm2 (MDM2 proto-oncogene): involved in, IEA; ISO
- Eif5a (eukaryotic translation initiation factor 5A): involved in, IMP PMID:19006180

Further genes annotated to more specific terms (86):
Actn3, Adrb1, Akap6, Arrb2, Atp11a, Bcl2, Bmp10, Bmp4, Cav3, Ccn4, Csrp3, Cth, Cyp26b1, Ddx39b, Edn1, Efemp2, Efnb2, Eng, Ep300, Fdps, Gper1, Gsk3b, Hamp, Hopx, Igf1,
Kat2a, Kit, Lmod3, Mamstr, Mapk14, Mef2c, Mesp1, Mir1, Mir125b1, Mir125b2, Mir140, Mir145, Mir18a, Mir19a, Mir19b1, Mir19b2, Mir1a-1, Mir204, Mir21, Mir322, Mir322-2, Mir34a, Mir499a, Mmp14, Morf4l2,
Mtor, Myf5, Myf6, Mylk3, Myocd, Myog, Nek5, Neu2, Notch1, Notch2, Notch4, Nr3c1, Nrg1, Olfm2, Parp2, Pias1, Piezo1, Pin1, Prkd1, Prox1, Rbm24, Shh, Shox2, Sirt1, Slc25a4,
Smarcd3, Smyd1, Sod2, Tbx1, Tgfb1, Thra, Trim32, Trip10, Trpv1, Tshz3, Wnt3a

GO term: positive regulation of muscle cell differentiation
Any process that activates or increases the frequency, rate or extent of muscle cell differentiation.
Identifier: GO:0051149
Synonyms: up regulation of muscle cell differentiation; up-regulation of muscle cell differentiation; upregulation of muscle cell differentiation
Parent terms: is a positive regulation of cell differentiation; is a regulation of muscle cell differentiation
Regulates: positively regulates muscle cell differentiation
Child terms with annotated genes: positive regulation of smooth muscle cell differentiation (26); positive regulation of striated muscle cell differentiation (66)
